PMC5555796 F2
Homo sapiens, Enrichr library PFOCR Pathways 2023

Study: PMC5555796
Set type: genes read from a pathway figure of a published paper
Resource: https://pfocr.wikipathways.org/

Genes (22):
- ACLY (ATP citrate lyase)
- BDNF (brain derived neurotrophic factor)
- CPT2 (carnitine palmitoyltransferase 2)
- CTH (cystathionine gamma-lyase)
- F2 (coagulation factor II, thrombin)
- G6PD (glucose-6-phosphate dehydrogenase)
- G6PDX
- GAPDH (glyceraldehyde-3-phosphate dehydrogenase)
- GAPDH-PS15
- GLO1 (glyoxalase I)
- GLS (glutaminase)
- GPI (glucose-6-phosphate isomerase)
- GSS (glutathione synthetase)
- NNT (nicotinamide nucleotide transhydrogenase)
- OGDH (oxoglutarate dehydrogenase)
- PARP1 (poly(ADP-ribose) polymerase 1)
- PC (pyruvate carboxylase)
- PCX
- PFKFB3 (6-phosphofructo-2-kinase/fructose-2,6-biphosphatase 3)
- PGD (phosphogluconate dehydrogenase)
- PIGQ (phosphatidylinositol glycan anchor biosynthesis class Q)
- PINK1 (PTEN induced kinase 1)
